# Lichen sclerosis

Organism: Homo sapiens
Source: Enrichr library Rare Diseases AutoRIF Gene Lists
Set type: genes associated with a disease
Resource: https://amp.pharm.mssm.edu/geneshot/

Genes (119):
- ABO (ABO, alpha 1-3-N-acetylgalactosaminyltransferase and alpha 1-3-galactosyltransferase)
- AFP (alpha fetoprotein)
- ASL (argininosuccinate lyase)
- BAD (BCL2 associated agonist of cell death)
- BCL2 (BCL2 apoptosis regulator)
- BCR (BCR activator of RhoGEF and GTPase)
- BIRC5 (baculoviral IAP repeat containing 5)
- C3 (complement C3)
- CABLES1 (Cdk5 and Abl enzyme substrate 1)
- CAD (carbamoyl-phosphate synthetase 2, aspartate transcarbamylase, and dihydroorotase)
- CCN2 (cellular communication network factor 2)
- CCND1 (cyclin D1)
- CD163 (CD163 molecule)
- CD19 (CD19 molecule)
- CD1A (CD1a molecule)
- CD2 (CD2 molecule)
- CD274 (CD274 molecule)
- CD34 (CD34 molecule)
- CD4 (CD4 molecule)
- CD44 (CD44 molecule (IN blood group))
- CD5 (CD5 molecule)
- CD68 (CD68 molecule)
- CD69 (CD69 molecule)
- CD7 (CD7 molecule)
- CDKN1A (cyclin dependent kinase inhibitor 1A)
- CDKN1B (cyclin dependent kinase inhibitor 1B)
- CDKN2A (cyclin dependent kinase inhibitor 2A)
- CEACAM5 (CEA cell adhesion molecule 5)
- CFP (complement factor properdin)
- CHIA (chitinase acidic)
- COCH (cochlin)
- CXCL10 (C-X-C motif chemokine ligand 10)
- CXCR3 (C-X-C motif chemokine receptor 3)
- DST (dystonin)
- ECM1 (extracellular matrix protein 1)
- EFS (embryonal Fyn-associated substrate)
- EGF (epidermal growth factor)
- EGFR (epidermal growth factor receptor)
- F10 (coagulation factor X)
- FAS (Fas cell surface death receptor)
- FASLG (Fas ligand)
- FH (fumarate hydratase)
- FOXO3 (forkhead box O3)
- FOXP3 (forkhead box P3)
- GK (glycerol kinase)
- GLS (glutaminase)
- GP5 (glycoprotein V platelet)
- GP6 (glycoprotein VI platelet)
- GPI (glucose-6-phosphate isomerase)
- GZMB (granzyme B)
- HBD (hemoglobin subunit delta)
- HLA-A (major histocompatibility complex, class I, A)
- HLA-B (major histocompatibility complex, class I, B)
- HLA-DRB1 (major histocompatibility complex, class II, DR beta 1)
- HLA-DRB4 (major histocompatibility complex, class II, DR beta 4)
- HP (haptoglobin)
- IAPP (islet amyloid polypeptide)
- ICAM1 (intercellular adhesion molecule 1)
- IL1RN (interleukin 1 receptor antagonist)
- INS (insulin)
- IRF6 (interferon regulatory factor 6)
- ITCH (itchy E3 ubiquitin protein ligase)
- KIT (KIT proto-oncogene, receptor tyrosine kinase)
- KLHL27 (kelch like family member 27)
- KRT5 (keratin 5)
- KY (kyphoscoliosis peptidase)
- LAT (linker for activation of T cells)
- LIPA (lipase A, lysosomal acid type)
- LPP (LIM domain containing preferred translocation partner in lipoma)
- MAL (mal, T cell differentiation protein (MAL blood group))
- MARCO (macrophage receptor with collagenous structure)
- MBP (myelin basic protein)
- MCM3 (minichromosome maintenance complex component 3)
- MCM7 (minichromosome maintenance complex component 7)
- MDM2 (MDM2 proto-oncogene)
- MGMT (O-6-methylguanine-DNA methyltransferase)
- MIB1 (MIB E3 ubiquitin protein ligase 1)
- MKI67 (marker of proliferation Ki-67)
- MLANA (melan-A)
- MSN (moesin)
- MVD (mevalonate diphosphate decarboxylase)
- MX1 (MX dynamin like GTPase 1)
- NODAL (nodal growth differentiation factor)
- NOG (noggin)
- NTNG1 (netrin G1)
- OMG (oligodendrocyte myelin glycoprotein)
- OSCAR (osteoclast associated Ig-like receptor)
- PCNA (proliferating cell nuclear antigen)
- PDC (phosducin)
- PDF (peptide deformylase, mitochondrial)
- PMEL (premelanosome protein)
- POMC (proopiomelanocortin)
- PTGS2 (prostaglandin-endoperoxide synthase 2)
- PVR (PVR cell adhesion molecule)
- RARS1 (arginyl-tRNA synthetase 1)
- RASSF1 (Ras association domain family member 1)
- RASSF2 (Ras association domain family member 2)
- REN (renin)
- RNASE7 (ribonuclease A family member 7)
- RREB1 (ras responsive element binding protein 1)
- S100A7 (S100 calcium binding protein A7)
- S100P (S100 calcium binding protein P)
- SCT (secretin)
- SNRPF (small nuclear ribonucleoprotein polypeptide F)
- SNRPN (small nuclear ribonucleoprotein polypeptide N)
- SRD5A2 (steroid 5 alpha-reductase 2)
- SRI (sorcin)
- STAT3 (signal transducer and activator of transcription 3)
- STMN1 (stathmin 1)
- TGFB1 (transforming growth factor beta 1)
- TGFB2 (transforming growth factor beta 2)
- TIA1 (TIA1 cytotoxic granule associated RNA binding protein)
- TNF (tumor necrosis factor)
- TP53 (tumor protein p53)
- TP63 (tumor protein p63)
- TPO (thyroid peroxidase)
- TRPM8 (transient receptor potential cation channel subfamily M member 8)
- TTPA (alpha tocopherol transfer protein)
- VWF (von Willebrand factor)
